Organism: Homo sapiens
Source: Human Phenotype Ontology gene annotations

Genes with this phenotype in their diseases (1):
- DPYS (dihydropyrimidinase): Dihydropyrimidinuria (ORPHA:38874, frequent); dihydropyrimidinuria (OMIM:222748)

Phenotype: Elevated urinary thymine level
The amount of thymine in the urine, normalized for urine concentration, is above the upper limit of normal.
Identifier: HP:6000331
Parent terms: is a Abnormal urinary pyrimidine level
